pro-T cell differentiation
Danio rerio, Gene Ontology annotations

The process in which a precursor cell type acquires the specialized features of a pro-T cell. Pro-T cells are the earliest stage of the T cell lineage but are not fully committed.

Identifier: GO:0002572
Synonyms: pro-T lymphocyte differentiation
Parent terms: is a lymphoid progenitor cell differentiation; part of T cell differentiation
Aspect: biological process
Evidence codes: IMP mutant phenotype

Genes annotated directly (1):
- pak1 (p21 protein (Cdc42/Rac)-activated kinase 1): acts upstream of or within, IMP PMID:32198141
